Organism: Homo sapiens
Source: Harmonizome

FMR1, PQBP1, UHMK1 (neuronal ribonucleoprotein granule; A ribonucleoprotein complex that is found in the cytoplasm of axons and dendrites, and transports translationally silenced mRNAs to dendritic synapses, where they are released and translated in response to specific exogenous stimuli. (Gene Ontology, GO_0071598))
COL12A1, COL14A1, COL7A1 (anchoring collagen complex; Any collagen complex which links one collagen assembly, such as a collagen fibril or sheet, to other structures. (Gene Ontology, GO_0030934))
ODAD1 (outer dynein arm; Outer arm structure present on the outer doublet microtubules of ciliary and flagellar axonemes. Outer dynein arms contain 2-3 heavy chains, two or more intermediate chains and a cluster of 4-8 light chains. Inner and outer dynein arms have different functions in the generation of microtubule-based motility. (Gene Ontology, GO_0036157))
SPMIP6, PPP1R42, SPEF2 (manchette; A conical shaped array of microtubules that completely covers the nucleus of a spermatid, thought to be involved in sperm head elongation. (Gene Ontology, GO_0002177))
ERV3-1, ERVFRD-1, ERVMER34-1, ERVW-1 (viral membrane; The lipid bilayer of a virion, a complete fully infectious extracellular virus particle. (Gene Ontology, GO_0036338))
HRNR (cell envelope; An envelope that surrounds a bacterial cell and includes the cytoplasmic membrane and everything external, encompassing the periplasmic space, cell wall, and outer membrane if present. (Gene Ontology, GO_0030313))
DAB2IP (parallel fiber; A parallel fiber results from the bifurcation of a cerebellar granule cell axon in the molecular layer into two diametrically opposed branches, that are oriented parallel to the long axis of the folium. (Gene Ontology, GO_1990032))
REEP6 (rod spherule; A specialized neuron projection which is the site of synaptic transmission produced by retinal rod cells. Rod spherules are small round enlargements of the axon (3-5 micrometers diameter) or even extensions of the cell body. (Gene Ontology, GO_0044317))
IL12B, IL23A (interleukin-23 complex; A protein complex that is composed of an interleukin-23 alpha (p19, product of the IL23A gene) and an interleukin-12 beta (p40, product of the IL12B gene) subunit and is secreted into the extracellular space. (Gene Ontology, GO_0070743))
MYH10, MYH14, MYH9 (myosin ii filament; A bipolar filament composed of myosin II molecules. (Gene Ontology, GO_0097513))
GABBR1, GABBR2 (g-protein coupled receptor heterodimeric complex; A protein complex that contains two G-protein coupled receptors (GPCRs) of different subtypes. Formation of a GPCR heterodimer may alter the functional property of the GPCR. (Gene Ontology, GO_0038039))
SLC11A1, VAMP1 (tertiary granule membrane; The lipid bilayer surrounding a tertiary granule. (Gene Ontology, GO_0070821))
CTLA4, DVL2, LMBRD1, MYO1E, MYO6, RAB35 (clathrin-coated endocytic vesicle; A clathrin-coated, membrane-bounded intracellular vesicle formed by invagination of the plasma membrane around an extracellular substance. (Gene Ontology, GO_0045334))
ASPM, AURKA, CPEB1, SIRT2 (meiotic spindle; A spindle that forms as part of meiosis. Several proteins, such as budding yeast Spo21p, fission yeast Spo2 and Spo13, and C. elegans mei-1, localize specifically to the meiotic spindle and are absent from the mitotic spindle. (Gene Ontology, GO_0072687))
PIK3R4 (nucleus-vacuole junction; An organelle membrane contact site formed between the vacuole membrane and the outer nuclear membrane. In S. cerevisiae these contacts are mediated through direct physical interaction between Vac8p and Nvj1p. (Gene Ontology, GO_0071561))
CDKN1A, PCNA (pcna-p21 complex; A protein complex that contains the cyclin-dependent protein kinase inhibitor p21WAF1/CIP1 bound to PCNA; formation of the complex inhibits DNA replication. (Gene Ontology, GO_0070557))
AXL (host cell surface; The external part of the host cell wall and/or host plasma membrane. (Gene Ontology, GO_0044228))
GLIPR1L1 (sperm connecting piece; The segment of the sperm flagellum that attaches to the implantation fossa of the nucleus in the sperm head; from the remnant of the centriole at this point, the axoneme extends throughout the length of the flagellum. (Gene Ontology, GO_0097224))
MLH1, PMS1, PMS2, WRN (mutlalpha complex; A heterodimer involved in the recognition of base-base and small insertion/deletion mismatches. In human the complex consists of two subunits, MLH1 and PMS2. (Gene Ontology, GO_0032389))
BAIAP2L2, CLTA, CLTC, SCLT1 (clathrin complex; A protein complex that consists of three clathrin heavy chains and three clathrin light chains, organized into a symmetrical three-legged structure called a triskelion. In clathrin-coated vesicles clathrin is the main component of the coat and forms a polymeric mechanical scaffold on the vesicle surface. (Gene Ontology, GO_0071439))
ASTL (cortical granule; A secretory vesicle that is stored under the cell membrane of an egg. These vesicles fuse with the egg plasma membrane as part of egg activation and are part of the block to polyspermy. (Gene Ontology, GO_0060473))
VAMP1, VAMP7, VAMP8 (azurophil granule membrane; The lipid bilayer surrounding an azurophil granule, a primary lysosomal granule found in neutrophil granulocytes that contains a wide range of hydrolytic enzymes and is released into the extracellular fluid. (Gene Ontology, GO_0035577))
BABAM1, BRCC3, BABAM2, ABRAXAS2 (brisc complex; A protein complex that contains the FAM175B/ABRO1, BRCC3/BRCC36, BRE/BRCC45 and MERIT40/NBA1 proteins, and specifically cleaves K63-linked polyubiquitin chains. (Gene Ontology, GO_0070552))
IL13RA1 (interleukin-13 receptor complex; A protein complex that binds interleukin-13; consists of two chains, interleukin-13 receptor alpha1 chain and interleukin-4 receptor alpha chain. (Gene Ontology, GO_0005898))
GPAA1, PIGK, PIGS, PIGT, PIGU (gpi-anchor transamidase complex; An enzyme complex which in humans and yeast consists of at least five proteins; for example, the complex contains GAA1, GPI8, PIG-S, PIG-U, and PIG-T in human, and Gaa1p, Gab1p, Gpi8p, Gpi16p, and Gpi17p in yeast. Catalyzes the posttranslational attachment of the carboxyl-terminus of a precursor protein to a GPI-anchor. (Gene Ontology, GO_0042765))
MSH2, MSH6 (mutsalpha complex; A heterodimer involved in the recognition and repair of base-base and small insertion/deletion mismatches. In human the complex consists of two subunits, MSH2 and MSH6. (Gene Ontology, GO_0032301))
CPLX2, STX1A, VAMP2 (synaptobrevin 2-snap-25-syntaxin-1a-complexin ii complex; A SNARE complex that contains synaptobrevin 2 (VAMP2), SNAP-25, syntaxin 1a, and complexin II (or orthologs thereof). (Gene Ontology, GO_0070033))
METTL1, TRMT61A, TRMT61B (trna methyltransferase complex; A multimeric protein complex involved in the methylation of specific nucleotides in tRNA. (Gene Ontology, GO_0043527))
RDH12, RHO (photoreceptor inner segment membrane; The membrane surrounding the outer segment of a vertebrate photoreceptor. The photoreceptor inner segment contains mitochondria, ribosomes and membranes where opsin molecules are assembled and passed to be part of the outer segment discs. (Gene Ontology, GO_0060342))
GMPR, GMPR2 (gmp reductase complex; A protein complex which is capable of GMP reductase activity. It catalysis of the irreversible reaction: IMP + NADP(+) + NH(4)(+) <= GMP + 2 H(+) + NADPH. (Gene Ontology, GO_1902560))

Collection: GO Cellular Component Annotations 2015
